# PMC2790273__F1

Organism: Homo sapiens
Source: Harmonizome dataset PFOCR Pathway Figure Associations 2023
Set type: pathway

Possible cross-talk between Nod2, TCR, Cd28, TLR and TNFR family members in regulating NFKB (Pathway Figure Optical Character Recognition, )

Genes (14):
- BCL10 (BCL10 immune signaling adaptor)
- CD28 (CD28 molecule)
- MALT1 (MALT1 paracaspase)
- MYD88 (MYD88 innate immune signal transduction adaptor)
- NOD2 (nucleotide binding oligomerization domain containing 2)
- REL (REL proto-oncogene, NF-kB subunit)
- RELA (RELA proto-oncogene, NF-kB subunit)
- RELB (RELB proto-oncogene, NF-kB subunit)
- TAB1 (TGF-beta activated kinase 1 (MAP3K7) binding protein 1)
- TAB2 (TGF-beta activated kinase 1 (MAP3K7) binding protein 2)
- TAB3 (TGF-beta activated kinase 1 (MAP3K7) binding protein 3)
- TRAF2 (TNF receptor associated factor 2)
- TRAF3 (TNF receptor associated factor 3)
- TRAF6 (TNF receptor associated factor 6)

Study: PMC2790273
Link: https://pfocr.wikipathways.org/figures/PMC2790273__F1.html
